microRNA set: Pkdrej
Species: Mus musculus
Database: miEAA, miRTarBase mature

microRNAs (1):
mmu-miR-1199-5p
